Disease: acute asthma
Species: Homo sapiens
Database: Alliance of Genome Resources disease annotations
Description: An asthma that is characterized by severe and sudden onset of increasing wheezing, airways closing, smooth muscle contraction, mucus plugging and lower airway edema that may be reversible upon treatment.
Identifier: DOID:0080810
Parent terms: is a asthma
Child terms with annotated genes: status asthmaticus (3)
Evidence codes: IAGP association of genotype and phenotype; IEP expression pattern

Associated genes (3):
- IL33R (interleukin 33 receptor): marker, IEP PMID:19254249 | implicated, IAGP PMID:19254249
- CYSLTR1 (cysteinyl leukotriene receptor 1): implicated, IAGP PMID:19524426
- CXCL8 (C-X-C motif chemokine ligand 8): marker, IEP PMID:30059697

Shown not to apply (1):
- IL33R : not implicated, IAGP PMID:19254249

Further genes annotated to more specific terms (3):
- IL5 (interleukin 5)
- IL1B (interleukin 1 beta)
- MPO (myeloperoxidase)
